Organism: Homo sapiens
Source: TransmiR v3, ChIP-seq

Level 1: binding at a predicted promoter (1):
- hsa-mir-12136

Level 2: binding at a promoter supported by high-throughput data (1):
- hsa-mir-4485

Transcription factor: PKM (pyruvate kinase M1/2)
